# AT5G05790 binding targets

Organism: Arabidopsis thaliana
Source: Plant Cistrome DAP-seq (O'Malley et al. 2016)
Assay: DAP-seq on native, methylated leaf genomic DNA
Peaks: 3605
Target rule: peak summit from 1,000 bp upstream to 200 bp downstream of the gene start

Genes with a peak near their start (1010):
AT4G02910, AT4G08550, RSH3, AT5G38440, AT4G36820, C/VIF1, AT3G01800, AT1G48390, AT2G43030, PBG1, AT3G61340, AT4G28240, AT4G01000, RALFL14, AT1G23980, AT2G02840, AT1G31760, AT3G29010, FUT13, AT5G05200, AT4G24550, AT2G07981, EDE1, SAHH2, RBOHD,
AT4G05620, PSAL, AT1G72645, AT5G36980, PI, SHH2, AT2G02970, WRKY75, RALFL9, AT3G12460, EXO70A1, AT5G02940, AT5G06410, PSAD-1, BT5, ARA7, AT5G03310, SCPL7, AT1G78170, AT5G25000, CML42, AT4G00305, AT1G18990, LIN2, BUB3.1,
AT3G48820, AT5G02021, AT5G54540, FTSH12, AT1G47740, AT2G30105, AATP1, ECIP1, AT1G29810, AT2G18560, SIS, AT1G63790, AT2G25970, AT5G24890, AT5G61445, AT3G63050, AT4G14260, AT1G71235, AT3G62550, OTP85, AT5G49710, AT5G67460, AT4G26540, AT1G23350, DIN11,
PSD2, AT1G71110, AT5G27770, ATM2, AT5G28740, AT5G06470, SEN1, ICL, ABS2, HIPP21, SCPL27, AT5G63520, RPA2, AT1G24420, AT2G37900, SDC, BPS1, PIRL4, APE2, AT4G09070, AT4G27700, PTR1, AT5G55520, AT3G11460, AT5G08400,
AT5G11280, ERF73, KAPP, HB30, PSB27, UBP1B, AT1G77940, GATL3, AT5G63190, TPS9, AT2G27950, mtLPD1, PHOS34, AT1G29480, MIR413, AT3G62060, RLM1, AT5G09445, AT2G34840, UPB1, AT4G12530, PHT1;9, AT3G48210, ATPMEPCRB, UBP1,
AT1G63210, AT3G63220, AT1G63080, AT5G17960, AT1G14210, AT1G17670, AT1G28260, AT5G51390, MIR391, AT2G43320, AT3G20280, SCPL13, AT1G51130, AT2G41980, AT1G67410, HBT, GAPA-2, UPS1, AT2G09388, AT1G03720, AT3G11780, AT1G07210, AT1G19200, IQD13, AT5G43401,
AT5G44660, AT2G28120, RR19, AT1G34315, WAKL4, AT5G37430, JAZ7, QSOX1, AT4G26288, AT3G55485, CLE2, AT4G17616, GT13, AT4G08395, DIP2, AT3G29040, CH1, AT1G33050, PrfB3, AT2G14045, RALFL12, CPR1, LHCB2.2, AT2G46670, AT5G06770,
GATA10, PRA1.B3, PIF4, AT1G64490, AT1G68140, UMAMIT19, AT3G22550, J3, AT5G50310, AT1G05310, PMR6, NRPB7, ARL2, AT2G45020, AT1G19397, AT3G18170, AT1G27180, LOG7, DET3, AT3G15585, AT1G62780, AT5G46930, EMB3114, AT5G49120, AT3G62370,
PSRP4, ELP2, IQD28, LEA, AT2G33940, AT5G44260, AKR2, AT3G22210, AT3G10405, ABP1, TLP1, GSTF14, AT1G55220, AT5G02160, HOG1, AT2G33160, FUT8, AT1G63310, AT5G06560, EXLB1, GDPD6, AT1G03320, ECHID, AT5G04070, AT2G03933,
AT5G22920, AT3G61100, WRKY46, AT1G47730, AT2G44730, PP2-B15, AT1G19690, AT3G07550, AT3G18350, AT4G02210, AT1G12730, RS27A, SmD3, AT3G28216, AT5G35100, AT3G48185, MC1, RHD4, AT3G56360, mtLPD2, AT3G01210, AT3G61389, AT2G27160, UFD1, AT1G44130,
ATPC1, HCS1, GRF2, CLS, PSBO1, PTAC16, AT4G33480, MIR865, KELP, AT5G50361, AT5G52010, AT1G77650, AT5G20950, AT3G53470, AT1G04625, IMP4, AT3G51320, AT5G20030, AT2G46550, AT5G49320, ASD1, HVA22C, AT4G01640, AT3G23080, AT5G40900,
AT1G21780, AT3G45220, AT2G47050, BMY3, AT4G13960, AT1G12960, AT1G31040, FZL, LHCB2.1, AT5G14510, AT1G69485, AT2G32650, CRLK1, SK42, RL5, ACX4, AT3G42380, BBX27, AT4G38490, AT1G57565, AT4G30910, AT1G30670, AVA-P2, AT4G29390, HXK1,
AT1G01490, AT3G05100, LBD11, AT4G17250, AT1G02760, LEA7, XTH3, GLY3, AT5G50340, TBL12, AT3G56350, AT1G10740, AT5G46770, GRF11, RBCS1B, ALPHA-VPE, PSB28, SCRL5, AT1G74470, AT3G27835, GSA2, AT4G24830, PIL6, AT3G26561, AT5G54569,
AT1G63105, AT1G17744, PRMT10, RPS17, TPX2, AT1G76700, AT5G09876, AT5G28190, CHUP1, TOC1, SULTR4;2, LINC4, NFXL2, CYCT1;2, AT2G22821, AT5G45973, AT2G41790, NAC025, AT5G62750, AT3G41761, RABA4D, PSBX, AT3G48830, MEE27, Fes1C,
AT5G56865, AT1G60913, LHCA4, AT2G43270, AT2G22088, AT5G42690, BGLU1, AT2G09838, PUB8, AT5G29560, LDL3, ANK, AT1G26815, AT1G06580, ZF2, AT5G42200, LSH4, ZCF125, AT5G27850, RTFL21, AT4G18975, AT1G53560, AT5G35480, AT5G64460, AT1G21610,
AT3G23970, AT5G03550, MAP70-5, AT3G57760, AT1G49460, AT3G06920, KT1, ATMAK3, AT3G14185, LCR8, RCI2A, AT1G07795, TRFL7, AT1G78760, SYP112, AT5G63260, AT3G60897, FKBP13, RID3, AT1G08005, AT5G25860, AT5G56120, AT5G55690, XERO1, AT2G25890,
CLUB, FRO7, AT1G78895, AT3G51171, HVA22G, ABCG42, AT5G12900, AT5G66940, AT3G52060, AT3G26720, AT3G03030, ADG1, bZIP1, QUL2, AT2G33200, AT3G19895, BUB3.2, M10, AT1G78882, AT4G11355, AT1G69090, ABCB20, DOG1, AT1G04660, AT5G13825,
CRT1a, AT2G35170, GLR1.4, NAM, AT2G01810, AT3G11800, RAB7A, GXMT1, SR, AT3G29639, AT1G69572, AT5G44306, AT1G34770, AT3G23480, THI2.2, THIC, RD20, AT2G33640, AT3G22430, AT2G33435, AT1G13810, AT5G60400, QRT2, AT2G42730, JAL22,
CSY2, AT4G14530, LPA66, RUG3, GYRB2, AT1G78880, AT2G41990, INT1, CLPR1, TBL7, AT5G64780, AT2G04190, AT3G03890, AT5G53750, AT5G41470, AT1G11920, AT2G37990, AT1G26160, RMA3, HD2B, AT1G51120, PRK, ATBCAT-5, AT1G76185, AT3G58390,
CLE16, AT3G52105, AT5G06980, AT1G07985, AT4G02300, AT5G06370, AT4G33110, PnsL1, UBC5, AT3G19660, AT4G14200, AT4G03965, SNG1, CYCA3;4, AT1G17450, AT1G77655, AT3G28220, AT4G21445, AT4G01140, emb2394, AT4G24600, ABCI17, AT3G59940, AT4G35730, AT2G37035,
MEE14, AT1G20300, ACO3, PKT3, AT5G66590, AT2G11623, NAC105, TET2, HHP2, AT5G48385, AT3G09035, ACX2, PDIL2-3, AT4G16410, PORB, PIF3, EGY2, SKOR, AT5G02460, CSLC6, AT5G01760, LCR44, AT2G41600, APL4, MIR167a,
LHCA1, AT3G55240, AT1G52680, AT5G61490, AT2G38870, AT5G02650, AT2G28426, ECT4, AT4G10170, AT2G25605, XID, AT5G66330, AT2G23970, CYP76C6, AT5G48340, BBX12, AT2G41130, AT1G67390, Hsp89.1, AT5G63820, SFP1, AT2G27180, AT3G14710, AT3G59480, LTO1,
WRKY62, PEX5, AT1G34340, AT5G10540, AT5G06360, AT4G03038, AT1G34010, AT1G34220, MIOX4, AT3G51250, AT2G05510, AT3G23950, SQS1, AT4G16670, PUP1, AT1G10770, AT2G21250, ASG2, AT5G02700, AT3G21710, AT5G36930, AT1G32670, AT4G00238, AT4G03950, AT5G39535,
SPP1, AT2G32500, AT1G15650, AT1G64340, AT1G19720, AT1G70190, AT1G49250, AT5G28500, AT4G35725, AT2G30720, PRA1.C, DIS2, AT1G76290, AT2G31018, AT3G41762, AT2G37370, AT2G19582, AT4G35750, AT5G38850, MYBL2, MAPKKK6, AT2G23093, CHX9, AT3G63040, AT4G38690,
MPK17, AT5G23160, AT4G39753, SDG20, AT5G50345, AT3G57110, AT5G24490, ARL, AT1G52820, AT1G22651, AT1G68862, AT3G26560, AT2G01720, AT1G31835, AT4G08670, BT2, INT4, AT3G48640, COL1, MIR861, AT4G22820, AT1G68580, AT1G79950, AT4G19580, AT2G40935,
AT5G10150, AT2G21260, AT2G29628, CKB2, AT1G03220, RPL15, HEMA3, NRT1.8, AT4G22840, AT2G33930, AT2G36770, AT1G52930, AT3G15300, AT5G63250, AT4G00234, SULTR3;5, AT4G27450, FUT11, LHCB4.1, AT5G19570, LHCB4.3, PRH75, DEG14, AAE14, AT5G26800,
AT1G11070, NYC1, AT1G55360, MRU1, STP2, AT3G11773, CSLB04, AT3G52302, MPK7, NIT4, AT1G72200, AT2G11778, AT3G22770, AT5G56820, PDE334, ALY3, AT2G13290, BPM4, TASIR-ARF, AT1G02620, AT4G11770, AT3G25290, BLH6, AT1G54440, AT5G08580,
AT1G73875, AT5G16860, AT1G55475, SKIP2, RBCS1A, AT5G05130, AT3G41979, AT5G19950, AT5G10950, AT4G02220, AT5G44080, AT2G47120, AT5G29624, DiT2.2, ALDH2B7, APC6, AT5G44380, LQY1, GUT15, AT5G58450, AT2G33180, AT5G53320, AT4G01516, AT2G36370, FIM5,
AT5G38510, AT1G19070, LEP, ECHIA, AT5G61300, SNRK2.1, AT2G40110, AT1G29820, AT3G43240, CSN6A, AT5G50110, ULP1A, AT1G19060, AT5G16890, AT3G47160, AT1G13230, GLU1, AT4G18080, ZIP8, OSM34, NUDT21, AT3G29070, AT1G04290, AT2G41120, AT5G22700,
AT1G75190, AT5G01420, AT4G17940, MIR848, AT1G61780, PHT4;6, AT5MAT, AT2G25640, AT2G44735, AT1G72640, RPS19, LAF1, PRSL1, NF-YC5, PAD4, AT3G44810, AT5G15140, AT5G44375, AT5G50360, GA20OX5, OVA5, AT5G26270, UGD2, AUR2, AT4G25940,
AT2G02835, SAB, NAC063, AT4G16840, AT4G21920, AT5G46000, CAT1, AT1G52810, AT2G36970, AT5G48270, AT1G18485, CSY1, PSAN, AT4G36960, IAGLU, AT2G39000, AT3G22240, AT4G39675, TES, AT2G39560, AT5G26320, AT1G30475, CYP76C4, AT3G52680, AT1G12440,
AT5G55830, AT2G37960, ASAT1, ASY1, CYP71B2, AT3G61105, BBX21, APO1, PMP22, MBD4, AT1G68220, AT5G56440, AT5G57730, CA1, AT5G06440, LOX2, AT1G23390, ABCG30, AT3G61390, RPL12-B, AT2G39440, ACA1, AT3G46370, RHS8, AT3G59230,
TPS8, AT2G30660, ACX3, AT4G25210, AT3G10460, cwINV4, CYP71B12, AT3G50300, AT2G24550, AT2G41610, TPP2, RTFL10, AT4G25260, AT1G42960, AT5G39080, CDKC2, AT5G08050, TAF12, HCF136, CAT5, UPL5, AT1G05150, AT5G65660, AT1G17345, MPK19,
AT4G16680, PSBO2, AT2G22790, AT3G13662, BIR1, AT1G67420, AT5G43830, TGA9, AT5G55570, NF-YB3, AT1G37020, AT2G01023, AT2G47830, TSO1, AT2G15880, ATI2, AT5G10530, AT3G48200, AT1G20970, AT4G14270, AT2G04570, AT1G78890, AT3G09032, AGL95, AT5G04920,
AT5G55132, CYCB3;1, AT1G44094, LRS1, INO80, AT2G25780, AT1G51400, AT3G49440, AT1G09750, CYP706A5, RLP27, MIR169d, RBCS2B, AT3G23840, AT4G22850, AT5G58030, MAP2A, AT3G14190, AT3G41768, AT4G29654, AT3G52070, AT1G56418, ARI1, CSY5, ELO1,
NF-YC10, AT1G13650, SKIP1, AT1G05577, TRM82, GCH, AT3G55020, AT3G05150, AT5G07170, AT3G04854, AGP9, AT1G17030, MLP43, AT3G21460, NAC6, RBCS3B, XXT4, AT2G15770, AT5G24735, DDB1A, AT1G53550, FBA7, CYP709B3, AT3G42850, AT5G06380,
TIP5;1, OEP16-3, AT2G18180, LigB, AT3G49725, AT1G75180, DCI1, AT2G21580, FUS3, AT1G27050, AT3G58400, AT3G50337, RECA2, AT5G51680, AT2G31820, AT1G28180, AT1G30090, AT1G07615, AT3G58320, LIP1, AT2G36895, AT1G29960, AT1G49405, AT5G27710, AT3G05327,
AAPT1, NOV, AT5G16680, AT1G55230, TSA1, AT2G03750, AT5G53330, AT5G10340, AT5G58720, PPT2, AT1G64470, LHCA2, AT2G25330, ACS4, AT2G38250, EIF3G2, AT5G45520, AT3G03240, AT2G26030, AT1G17010, XTH5, UCC1, AT5G49448, AT4G28080, AT5G34882,
AT1G30515, LHT2, AT1G66290, AT3G59470, SESA5, AT2G22955, CPK2, AT1G62760, PAT2, AT1G78010, BZIP49, SYP23, AT5G66430, ACX1, AT5G02710, CHLM, RPS9, AT1G72060, AT3G51450, AT1G72820, AT1G03990, AT2G34580, AT4G35130, AT3G62540, AT1G09460,
AT5G63740, AT5G40630, AT5G65120, AT4G05250, AT1G53780, GFAT, AT2G22482, AT1G48780, PEX11D, AT1G77932, AT1G02610, PPC2, AT3G14910, AT1G20967, AT2G33051, AT5G39110, AT4G19925, AT5G15060, CLC-E, AT5G53830, DGR2, AT4G38370, WRKY42, PUP10, AT1G07700,
AT5G02000, AT5G14050, AT3G51325, AT4G14170, AT3G19663, AT3G16120, NAC006, AT3G54060, AT5G61620, AT4G08160

Family: MYBrelated
Product: Duplicated homeodomain-like superfamily protein
GEO sample: GSM1925515
